Structure: RIGL
Species: Caenorhabditis elegans
Database: Alliance of Genome Resources curated wild-type expression
Description: Ring interneuron
Identifier: WBbt:0003932
Parent terms: is a retrovesicular ganglion neuron; is a RIG

Genes expressed here (51):
- flp-1 (SQPNFLRF-amide): (Nematoda Life Stage, in situ reporter) PMID:15236235
- efn-2 (Ephrin RBD domain-containing protein): (Nematoda Life Stage, in situ reporter) PMID:23979582
- ceh-74 (Homeobox domain-containing protein): (L4 larva Ce, in situ reporter) PMID:32814896
- ceh-89 (Homeodomain-only protein): (L4 larva Ce, expression assay) PMID:32814896
- egl-43 (Zinc finger protein egl-43): (Nematoda Life Stage, immunohistochemistry) PMID:10049362
- npr-1 (Neuropeptide receptor npr-1): (Nematoda Life Stage, in situ reporter) PMID:19349961; (Nematoda Life Stage, in situ reporter) PMID:28143932; 1 more
- ceh-21 (Homeobox protein ceh-21): (L4 larva Ce, in situ reporter) PMID:32814896
- ckr-1 (G-protein coupled receptors family 1 profile domain-containing protein): (Nematoda Life Stage, in situ reporter) PMID:34766905
- lin-41 (Protein lin-41): (Nematoda Life Stage, expression assay) PMID:35622497
- nsy-7 (Transcription factor nsy-7): (L4 larva Ce, in situ reporter) PMID:32814896
- syg-1 (Ig-like domain-containing protein;Synaptogenesis protein syg-1): (Nematoda Life Stage, in situ reporter) PMID:19341471
- eat-4 (Major facilitator superfamily (MFS) profile domain-containing protein;putative vesicular glutamate transporter eat-4): (Nematoda Life Stage, in situ reporter) PMID:24243022; (Nematoda Life Stage, in situ reporter) PMID:33378642
- ceh-39 (Homeobox protein ceh-39): (L4 larva Ce, in situ reporter) PMID:32814896
- acr-2 (Acetylcholine receptor subunit beta-type acr-2): (Nematoda Life Stage, in situ reporter) PMID:33378642
- ceh-44 (Homeobox protein cut-like ceh-44): (L4 larva Ce, expression assay) PMID:32814896
- glr-2 (Glutamate receptor 2): (Nematoda Life Stage, in situ reporter) PMID:33378642; (Nematoda Life Stage, in situ reporter) PMID:11222641; 1 more
- ceh-58 (Homeobox domain-containing protein): (L4 larva Ce, expression assay) PMID:32814896
- rab-6.1 (Ras-related protein rab-6.1): (Nematoda Life Stage, in situ reporter) PMID:26891225
- ceh-41 (Homeobox domain-containing protein): (L4 larva Ce, in situ reporter) PMID:32814896
- ceh-82 (Homeobox domain-containing protein): (L4 larva Ce, in situ reporter) PMID:32814896
- acr-5 (Acetylcholine receptor subunit alpha-type acr-5): (Nematoda Life Stage, in situ reporter) PMID:33378642
- C15C8.4 (Alpha-2-macroglobulin RAP C-terminal domain-containing protein): (Nematoda Life Stage, in situ reporter) PMID:33378642
- che-7 (Innexin): (Nematoda Life Stage, in situ reporter) PMID:19621339
- oig-1 (Immunoglobulin domain-containing protein oig-1): (Nematoda Life Stage, in situ reporter) PMID:33378642
- osm-9 (Ion transport domain-containing protein): (Nematoda Life Stage, in situ reporter) PMID:33378642
- ocr-2 (Ion transport domain-containing protein): (Nematoda Life Stage, in situ reporter) PMID:33378642
- sra-11 (Serpentine receptor class alpha-11): (Nematoda Life Stage, in situ reporter) PMID:15177025
- zag-1 (Zinc finger E-box-binding homeobox protein zag-1): (Nematoda Life Stage, in situ reporter) PMID:30291162; (L4 larva Ce, in situ reporter) PMID:32814896
- nhr-83 (pseudo): (Nematoda Life Stage, in situ reporter) PMID:10545240
- top-1 (DNA topoisomerase 1): (Nematoda Life Stage, in situ reporter) PMID:22452997
- ceh-100 (Homeobox domain-containing protein): (L4 larva Ce, expression assay) PMID:32814896
- unc-62 (Homeobox protein unc-62): (L4 larva Ce, in situ reporter) PMID:32814896
- ceh-38 (Homeobox protein ceh-38;One cut domain family member): (L4 larva Ce, in situ reporter) PMID:32814896
- ceh-20 (Homeobox protein ceh-20): (L4 larva Ce, expression assay) PMID:32814896
- pag-3 (Zinc finger protein GFI1 homolog pag-3): (Nematoda Life Stage, immunohistochemistry) PMID:11923211
- lin-12 (lin-12/Notch intracellular domain): (Nematoda Life Stage, in situ reporter) PMID:16011804
- wrk-1 (Ig-like domain-containing protein): (Nematoda Life Stage, in situ reporter) PMID:19341471
- flp-18 (SVPGVLRF-amide 3): (Nematoda Life Stage, in situ reporter) PMID:35239681; (Nematoda Life Stage, in situ reporter) PMID:14555955; 2 more
- ceh-16 (Homeobox protein engrailed-like ceh-16): (L4 larva Ce, in situ reporter) PMID:32814896
- tba-9 (Tubulin alpha chain): (Nematoda Life Stage, in situ reporter) PMID:20421600
- ceh-48 (One cut domain family member): (L4 larva Ce, in situ reporter) PMID:32814896
- twk-3 (Potassium channel domain-containing protein): (Nematoda Life Stage, in situ reporter) PMID:11301195
- ceh-88 (Homeobox domain-containing protein): (L4 larva Ce, in situ reporter) PMID:32814896
- lim-6 (LIM/homeobox protein lim-6): (Nematoda Life Stage, in situ reporter) PMID:10068647; (L4 larva Ce, in situ reporter) PMID:32814896
- zfh-2 (Zinc Finger and Homeobox;Zinc finger homeobox protein 4;Zinc finger protein): (L4 larva Ce, expression assay) PMID:32814896
- odr-2 (Homolog of Odr-2 (Two);Protein quiver;Protein sleepless): (Nematoda Life Stage, in situ reporter) PMID:11139503
- sre-4 (Serpentine Receptor, class E (Epsilon)): (Nematoda Life Stage, in situ reporter) PMID:29293491
- acc-2 (Acetylcholine-gated chloride channel subunit acc-2): (Nematoda Life Stage, in situ reporter) PMID:33378642; (Nematoda Life Stage, in situ reporter) PMID:26705699
- glr-1 (Glutamate receptor 1): (Nematoda Life Stage, expression assay) PMID:7477294; (Nematoda Life Stage, in situ reporter) PMID:33378642
- ceh-30 (Homeobox protein ceh-30): (L4 larva Ce, in situ reporter) PMID:32814896
- egl-3 (Neuroendocrine convertase 2): (Nematoda Life Stage, immunohistochemistry) PMID:11717360
